# Immune cell, Undefined, Undefined

Organism: Mus musculus
Source: CellMarker 2.0
Tissue: Undefined
Condition: Undefined

Marker genes (2):
- Cd26a: experiment (PMID 33981032)
- Ptprc (protein tyrosine phosphatase receptor type C): experiment (PMID 33981032)

Cell Ontology: CL:0000738
Papers: Cross-tissue organization of the fibroblast lineage. Nature 2021 (PMID 33981032)
